Relations of Homo sapiens FAM53B in MSigDB transcription factor motif sets, through Pathway Commons

FAM53B has its expression controlled by BPTF; CEBPA; CEBPG; EN1; ETV4; FOXD1; FOXD3; FOXO1; FOXO4; GATA4; IRF8; JUN; MAZ; NF1; PITX2; POU1F1; POU2F1; POU3F2; PRRX2; RUNX2; SOX5; SOX9; SRY; TCF3; TEAD1.
FAM53B has its expression controlled by ZNF384.